mitochondrion organization
Candida albicans SC5314, Gene Ontology annotations

A process that is carried out at the cellular level which results in the assembly, arrangement of constituent parts, or disassembly of a mitochondrion; includes mitochondrial morphogenesis and distribution, and replication of the mitochondrial genome as well as synthesis of new mitochondrial components.

Identifier: GO:0007005
Synonyms: mitochondria organization; mitochondrial biogenesis; mitochondrial organization; mitochondrion biogenesis; mitochondrion organisation
Parent terms: is a organelle organization
Child terms with annotated genes: mitochondrial fission (4); mitochondrial membrane organization (27); mitochondrial fusion (3); apoptotic mitochondrial changes (4); mitochondrial respiratory chain complex assembly (47); mitochondrial respirasome assembly (1)
Aspect: biological process
Evidence codes: IBA biological aspect of ancestor; IEA electronic annotation; IGI genetic interaction; IMP mutant phenotype

Genes annotated directly (8):
- GEM1: acts upstream of or within, IMP PMID:29326680; IMP PMID:33051364; IEA | involved in, IBA
- MCP1: acts upstream of or within, IMP PMID:33633712 | involved in, IBA
- MDM12: acts upstream of or within, IEA
- MGM1: acts upstream of or within, IMP PMID:30240789
- PUF3 (mRNA-binding protein): acts upstream of or within, IMP PMID:26474309
- RSR1 (Ras family GTPase): acts upstream of or within, IMP PMID:33051364
- SAM35 (SAM complex subunit): acts upstream of or within, IGI with CGD:CAL0005468 PMID:22286093
- SAM37 (SAM complex subunit): acts upstream of or within, IMP PMID:22286093

Genes annotated directly: involved in, IBA (14):
CAALFM_C113010WA, CAALFM_CR10420WA, PHB2, PHB1, YME1, HSP60, MDM34, CAALFM_C600920WA, CAALFM_C501490CA, VPS13, PIM1, CAALFM_C306600CA, PHB12, CAALFM_C102960CA

Further genes annotated to more specific terms (81):
CAALFM_C700120WA, SHY1, SAM51, NUO2, CAALFM_CR05450CA, CAALFM_C108690WA, CAALFM_CR08130WA, CAALFM_C306050CA, SDH8, TIM13, CAALFM_C701610WA, COX19, TIM10, TIM22, NDU1, SCO1, CAALFM_C504620CA, CAALFM_C404130WA, SHE9, CAALFM_C208060WA, MSS51, CAALFM_C109620CA, CAALFM_C303340CA, CAALFM_C300340WA, CAALFM_CR07370WA,
CAALFM_C401990WA, CAALFM_C106840CA, COX17, CAALFM_C600090WA, CAALFM_CR07200WA, CAALFM_C206950CA, CAALFM_C403320WA, CAALFM_C701600WA, CAALFM_C503800WA, CAALFM_C302190CA, CAALFM_C207800WA, CAALFM_C200810CA, FZO1, MIM1, CAALFM_C302270WA, FESUR1, CAALFM_C701350CA, CAALFM_C301090WA, CAALFM_C208100WA, CAALFM_C403190WA, AIF1, CAALFM_CR00340CA, CAALFM_C502990WA, CAALFM_C108610CA, CAALFM_C102290CA,
CAALFM_C301540WA, TOM70, DNM1, CAALFM_CR00890CA, TIM12, CPD2, TOM7, CAALFM_C206750CA, TAZ1, MDM10, CAALFM_CR10280WA, CAALFM_C504170WA, PET100, NUO1, CAALFM_CR10760CA, TIM9, CAALFM_C101010WA, CAALFM_C301170WA, CAALFM_C105490CA, CAALFM_CR05970CA, CAALFM_C111760CA, CAALFM_C301120WA, CAALFM_C300620CA, CAALFM_C100460WA, CAALFM_C102490CA,
SAM50, CAALFM_C109020WA, CAALFM_CR03530WA, CAALFM_C702480WA, CAALFM_C108470WA, CAALFM_C602460CA
